Organism: Homo sapiens
Source: Enrichr library Reactome 2022
Set type: genes taking part in a curated pathway
Resource: https://reactome.org/download-data

Genes (36):
HVCN1, ATP6V1E2, MPO, ATP6V1E1, ATP6V0A2, SLC11A1, LPO, ATP6V0C, NCF1, CYBA, ATP6V1C2, ATP6V1A, ATP6V0D1, RAC2, ATP6V0E2, ATP6V0A1, CYBB, ATP6V1B1, ATP6V0E1, ATP6V1G3, ATP6V0A4, ATP6V1D, ATP6V1B2, ATP6V1C1, NCF2,
ATP6V1H, ATP6V1F, NANOS1, ATP6V1G1, ATP6V0D2, TCIRG1, NCF4, NANOS2, NANOS3, ATP6V0B, ATP6V1G2

Gene list: ROS And RNS Production In Phagocytes R-HSA-1222556
